# Miyoshi muscular dystrophy 1

Organism: Mus musculus
Source: Alliance of Genome Resources disease annotations
Evidence codes: IEA electronic annotation

A Miyoshi muscular dystrophy that has material basis in mutation in the DYSF gene on chromosome 2p13.

Associated genes (1):
- Dysf (dysferlin): implicated via orthology, IEA based on DYSF (Hsa)

Identifier: DOID:0070199
Synonyms: Miyoshi myopathy 1; MMD1
Parent terms: is a autosomal recessive disease; is a Miyoshi muscular dystrophy
